# PMC4865221-pone.0155502.s009.xls-LW Down-Regulated alone-Symbol

Organism: Homo sapiens
Source: Enrichr library Rummagene signatures
Set type: gene sets mined from supplementary tables of open-access papers
Resource: https://rummagene.com/

Labelled down (39):
- TIMP1 (TIMP metallopeptidase inhibitor 1)
- SGPP2 (sphingosine-1-phosphate phosphatase 2)
- ANXA2R (annexin A2 receptor)
- MMP7 (matrix metallopeptidase 7)
- EGLN3 (egl-9 family hypoxia inducible factor 3)
- CCL19 (C-C motif chemokine ligand 19)
- S100A2 (S100 calcium binding protein A2)
- ACOD1 (aconitate decarboxylase 1)
- BMAL1 (basic helix-loop-helix ARNT like 1)
- TMEM140 (transmembrane protein 140)
- CXCL10 (C-X-C motif chemokine ligand 10)
- MMP12 (matrix metallopeptidase 12)
- STAC2 (SH3 and cysteine rich domain 2)
- SLC39A8 (solute carrier family 39 member 8)
- PVR (PVR cell adhesion molecule)
- RTP4 (receptor transporter protein 4)
- MMP9 (matrix metallopeptidase 9)
- USP18 (ubiquitin specific peptidase 18)
- SAMHD1 (SAM and HD domain containing deoxynucleoside triphosphate triphosphohydrolase 1)
- YIPF4 (Yip1 domain family member 4)
- IFIT1 (interferon induced protein with tetratricopeptide repeats 1)
- CNP (2',3'-cyclic nucleotide 3' phosphodiesterase)
- SLC39A14 (solute carrier family 39 member 14)
- S100A8 (S100 calcium binding protein A8)
- SCG5 (secretogranin V)
- IFIT3 (interferon induced protein with tetratricopeptide repeats 3)
- DTX3L (deltex E3 ubiquitin ligase 3L)
- DHX58 (DExH-box helicase 58)
- IFIT1B (interferon induced protein with tetratricopeptide repeats 1B)
- IFIT2 (interferon induced protein with tetratricopeptide repeats 2)
- PLAC8 (placenta associated 8)
- RNASEL (ribonuclease L)
- DCSTAMP (dendrocyte expressed seven transmembrane protein)
- ZBP1 (Z-DNA binding protein 1)
- STEAP4 (STEAP4 metalloreductase)
- USP41P (ubiquitin specific peptidase 41, pseudogene)
- TNFAIP6 (TNF alpha induced protein 6)
- IFI44 (interferon induced protein 44)
- IFIH1 (interferon induced with helicase C domain 1)

Study: PMC4865221
